Gene list: Tics
Species: Homo sapiens
Database: Harmonizome dataset CTD Gene-Disease Associations
Link: http://ctdbase.org/detail.go?type=disease&acc=MESH:D020323
Set type: disease
Association: gene-disease associations by manual literature curation
Measurement: association by literature curation

Genes (11):
SNAP25, ARC, SLC6A3, DRD2, CYP2D6, BDNF, SLC6A4, FOSB, PENK, HTR2A, EGR1
